Acetyl-Coa Carboxylase Deficiency
Rattus norvegicus, Rat Genome Database disease ontology annotations

Identifier: DOID:9000701
Synonyms: ACACAD; ACACA Deficiency; ACACA-RELATED CONDITION; ACC1 Deficiency; ACETYL-COA: CARBOXYLASE DEFICIENCY; acetyl-CoA carboxylase-alpha deficiency
Parent terms: is a lipid metabolism disorder
Evidence codes: ISO sequence orthology

Genes annotated directly (1):
- Acaca (acetyl-CoA carboxylase alpha): ISO from CTD; ISO from OMIM; ISO from ClinVar PMID:25741868
